# plasma membrane organization

Organism: Mus musculus
Source: Gene Ontology annotations
Aspect: biological process
Evidence codes: IBA biological aspect of ancestor; IDA direct assay; IEA electronic annotation; IMP mutant phenotype; ISO sequence orthology

A process that is carried out at the cellular level which results in the assembly, arrangement of constituent parts, or disassembly of the plasma membrane.

Genes annotated directly (20):
- A4galt (alpha 1,4-galactosyltransferase): acts upstream of or within, ISO
- Agrn (agrin): acts upstream of or within, IMP PMID:8653788
- Ank3 (ankyrin 3, epithelial): involved in, ISO
- Cav3 (caveolin 3): acts upstream of or within, IMP (occurs in cell of skeletal muscle; occurs in soleus) PMID:11115849; IMP (occurs in cardiac muscle cell; occurs in heart) PMID:12138167; IMP (occurs in cell of skeletal muscle; occurs in skeletal muscle tissue) PMID:14600260
- Crb1 (crumbs family member 1, photoreceptor morphogenesis associated): acts upstream of or within, IMP (occurs in retina layer) PMID:15316081
- Fat4 (FAT atypical cadherin 4): acts upstream of or within, IMP (occurs in neural cell; occurs in cerebral cortex) PMID:19506035
- Fer1l4 (fer-1 like family member 4): involved in, IBA
- Fer1l6 (fer-1 like family member 6): involved in, IBA
- Grxcr1 (glutaredoxin, cysteine rich 1): acts upstream of or within, IMP (occurs in cochlear outer hair cell) PMID:35235570
- Large1 (LARGE xylosyl- and glucuronyltransferase 1): acts upstream of or within, IMP PMID:15389724; IMP PMID:21628317
- Nherf1 (NHERF family PDZ scaffold protein 1): involved in, IMP (occurs in ependyma; occurs in brain; part of maintenance of epithelial cell apical/basal polarity) PMID:25775275
- Osbpl2 (oxysterol binding protein-like 2): involved in, IEA; ISO
- Otof (otoferlin): involved in, IBA
- P2rx7 (purinergic receptor P2X, ligand-gated ion channel, 7): acts upstream of or within, IDA (occurs in lymphocyte) PMID:18097031
- Pals1 (protein associated with LIN7 1, MAGUK family member): acts upstream of or within, IMP (occurs in neural cell; occurs in cerebral cortex) PMID:19506035
- Spta1 (spectrin alpha, erythrocytic 1): acts upstream of or within, IMP PMID:6841965
- Sptb (spectrin beta, erythrocytic): acts upstream of or within, IMP (occurs in erythrocyte) PMID:9373263
- Sptbn1 (spectrin beta, non-erythrocytic 1): involved in, IEA; ISO
- Tlcd1 (TLC domain containing 1): involved in, IBA; IEA; ISO
- Tlcd2 (TLC domain containing 2): involved in, IBA; IEA; ISO

Genes annotated directly: involved in, IEA (5):
- Baiap2l2 (BAI1-associated protein 2-like 2)
- Mtss2 (MTSS I-BAR domain containing 2)
- Baiap2l1 (BAI1-associated protein 2-like 1)
- Mtss1 (MTSS I-BAR domain containing 1)
- Baiap2 (brain-specific angiogenesis inhibitor 1-associated protein 2)

Further genes annotated to more specific terms (119):
- Chmp2a (charged multivesicular body protein 2A)
- Wasl (WASP like actin nucleation promoting factor)
- Sh3tc2 (SH3 domain and tetratricopeptide repeats 2)
- Ugcg (UDP-glucose ceramide glucosyltransferase)
- Bin1 (bridging integrator 1)
- Cnp (2',3'-cyclic nucleotide 3' phosphodiesterase)
- Emp2 (epithelial membrane protein 2)
- Cav1 (caveolin 1, caveolae protein)
- Cav2 (caveolin 2)
- Plscr3 (phospholipid scramblase 3)
- Sypl2 (synaptophysin like 2)
- Plscr4 (phospholipid scramblase 4)
- Syt11 (synaptotagmin XI)
- Epb41l3 (erythrocyte membrane protein band 4.1 like 3)
- Degs1l (delta 4-desaturase, sphingolipid 1 like)
- Ano3 (anoctamin 3)
- Chmp2b (charged multivesicular body protein 2B)
- Sgip1 (SH3-domain GRB2-like (endophilin) interacting protein 1)
- Mafb (MAF bZIP transcription factor B)
- Iqgap1 (IQ motif containing GTPase activating protein 1)
- Myof (myoferlin)
- Chmp1b (charged multivesicular body protein 1B)
- Ndrg1 (N-myc downstream regulated gene 1)
- Smpd1 (sphingomyelin phosphodiesterase 1, acid lysosomal)
- Gzmc (granzyme C)
- Fnbp1l (formin binding protein 1-like)
- Plec (plectin)
- Cavin2 (caveolae associated 2)
- Tmem63b (transmembrane protein 63b)
- Ano7 (anoctamin 7)
- Chmp4c (charged multivesicular body protein 4C)
- Sytl4 (synaptotagmin-like 4)
- Chmp3 (charged multivesicular body protein 3)
- Serinc2 (serine incorporator 2)
- Tmem41b (transmembrane protein 41B)
- Hdac3 (histone deacetylase 3)
- Atg9a (autophagy related 9A)
- Dysf (dysferlin)
- Ehd2 (EH-domain containing 2)
- Myh10 (myosin, heavy polypeptide 10, non-muscle)
- Bin3 (bridging integrator 3)
- Arl8b (ADP-ribosylation factor-like 8B)
- Myh9 (myosin, heavy polypeptide 9, non-muscle)
- Atp2a2 (ATPase, Ca++ transporting, cardiac muscle, slow twitch 2)
- Xkr9 (XK related 9)
- Chmp7 (charged multivesicular body protein 7)
- Chmp6 (charged multivesicular body protein 6)
- Ano9 (anoctamin 9)
- Clptm1l (CLPTM1-like)
- Col5a1 (collagen, type V, alpha 1)
- Csrp3 (cysteine and glycine-rich protein 3)
- Micall1 (microtubule associated monooxygenase, calponin and LIM domain containing -like 1)
- Plscr2 (phospholipid scramblase 2)
- Chmp1a (charged multivesicular body protein 1A)
- Whamm (WAS protein homolog associated with actin, golgi membranes and microtubules)
- Snx18 (sorting nexin 18)
- Gzmb (granzyme B)
- Casp14 (caspase 14)
- Vps4a (vacuolar protein sorting 4A)
- Serinc5 (serine incorporator 5)
- Abcd2 (ATP-binding cassette, sub-family D member 2)
- Fer1l5 (fer-1 like family member 5)
- Stx2 (syntaxin 2)
- Col6a1 (collagen, type VI, alpha 1)
- Ptprc (protein tyrosine phosphatase receptor type C)
- Akt2 (Akt serine/threonine kinase 2)
- Myrf (myelin regulatory factor)
- Plscr1l1 (phospholipid scramblase 1 like 1)
- Flot1 (flotillin 1)
- Bin2 (bridging integrator 2)
- Xkr7 (XK related 7)
- Syt7 (synaptotagmin VII)
- Xkr8 (XK related 8)
- Ilk (integrin linked kinase)
- Pten (phosphatase and tensin homolog)
- Snx9 (sorting nexin 9)
- Plscr1 (phospholipid scramblase 1)
- Pacsin3 (protein kinase C and casein kinase substrate in neurons 3)
- Psap (prosaposin)
- Cxcr4 (C-X-C motif chemokine receptor 4)
- Ano4 (anoctamin 4)
- Pacsin1 (protein kinase C and casein kinase substrate in neurons 1)
- Vmp1 (vacuole membrane protein 1)
- Degs1 (delta 4-desaturase, sphingolipid 1)
- Plscr5 (phospholipid scramblase family, member 5)
- Trip10 (thyroid hormone receptor interactor 10)
- Sod1 (superoxide dismutase 1, soluble)
- Stx4a (syntaxin 4A (placental))
- Atg9b (autophagy related 9B)
- Cln3 (CLN3 lysosomal/endosomal transmembrane protein, battenin)
- Vps4b (vacuolar protein sorting 4B)
- Akt1 (Akt serine/threonine kinase 1)
- Abcd1 (ATP-binding cassette, sub-family D member 1)
- Chmp5 (charged multivesicular body protein 5)
- Casp7 (caspase 7)
- Trim72 (tripartite motif-containing 72)
- Trpc5 (transient receptor potential cation channel, subfamily C, member 5)
- Prx (periaxin)
- Xkr4 (XK related 4)
- Clu (clusterin)
- Pacsin2 (protein kinase C and casein kinase substrate in neurons 2)
- Vdac2 (voltage-dependent anion channel 2)
- Gsdmd (gasdermin D)
- Ank2 (ankyrin 2, brain)
- Slc4a1 (solute carrier family 4 (anion exchanger), member 1)
- Rab3a (RAB3A, member RAS oncogene family)
- Xkr6 (XK related 6)
- Casp1 (caspase 1)
- Ano5 (anoctamin 5)
- Ano6 (anoctamin 6)
- Fnbp1 (formin binding protein 1)
- Abca7 (ATP-binding cassette, sub-family A member 7)
- Syt1 (synaptotagmin I)
- Stxbp1 (syntaxin binding protein 1)
- Dmkn (dermokine)
- Snx33 (sorting nexin 33)
- Fa2h (fatty acid 2-hydroxylase)
- Prf1 (perforin 1 (pore forming protein))
- Serinc3 (serine incorporator 3)

Identifier: GO:0007009
Synonyms: plasma membrane organisation
Parent terms: is a membrane organization; part of endomembrane system organization
Child terms with annotated genes: plasma membrane repair (31); plasma membrane phospholipid scrambling (31); T-tubule organization (8); myelin maintenance (19); plasma membrane raft localization (1); plasma membrane raft organization (12); integrin biosynthetic process (1); plasma membrane tubulation (17); cornified envelope assembly (8)
